Ovis dalli: curated Gene Ontology annotations
Source: UniProt-GOA
Evidence codes: ISS sequence or structural similarity

mitochondrial inner membrane (cellular component, GO:0005743)
- MT-CYB (Cytochrome b): located in, ISS
